Organism: Caenorhabditis elegans
Source: WormEnrichr library Human Diseases from WormBase 2018
Set type: genes linked to a human disease

Genes (13):
- egas-1 (EGF-like domain-containing protein)
- asic-2 (Degenerin-like protein asic-2)
- deg-1 (Degenerin deg-1)
- del-1 (Amiloride-sensitive sodium channel subunit alpha;Degenerin del-1)
- asic-1 (Degenerin-like protein asic-1)
- egas-2 (EGF-like domain-containing protein)
- unc-105 (Degenerin-like protein unc-105)
- mec-4 (Degenerin mec-4)
- unc-8 (Degenerin unc-8)
- del-4 (Amiloride-sensitive sodium channel)
- egas-3 (EGF-like domain-containing protein)
- mec-10 (Degenerin mec-10)
- egas-4 (EGF-like domain-containing protein)

Gene set: Liddle syndrome(DOID:0050477)
